rescue of stalled cytosolic ribosome
Drosophila melanogaster, Gene Ontology annotations

A process of cytosolic translational elongation that takes place when a cytosolic ribosome has stalled during translation, and results in freeing the ribosome from the stalled translation complex.

Identifier: GO:0072344
Parent terms: is a cytoplasmic translational elongation; is a ribosome disassembly
Child terms with annotated genes: CAT tailing (1); rescue of stalled mitochondrial ribosome (2)
Aspect: biological process
Evidence codes: IBA biological aspect of ancestor; IDA direct assay; IEA electronic annotation; IGI genetic interaction; ISS sequence or structural similarity

Genes annotated directly (8):
- CG11414 (uncharacterized protein): involved in, IEA; IBA
- CG11710 (uncharacterized protein): involved in, IEA
- CG30100 (uncharacterized protein): involved in, ISS
- CG3909 (uncharacterized protein): involved in, IGI with HemK2 PMID:38881530
- CG4884 (uncharacterized protein): involved in, ISS
- CG6094 (uncharacterized protein): involved in, ISS
- Clbn (Caliban): involved in, IDA PMID:33057338; IBA; IEA
- pelo (pelota): involved in, IGI with HemK2 PMID:38881530; IBA

Genes annotated directly: involved in, IBA (5):
- Rack1 (Receptor of activated protein kinase C 1)
- HBS1 (HBS1)
- Ltn1 (Listerin E3 ubiquitin protein ligase 1)
- Saysd1 (SAYSVFN motif domain containing 1)
- CG13344 (uncharacterized protein)
